Organism: Homo sapiens
Source: Enrichr library Rare Diseases AutoRIF ARCHS4 Predictions
Set type: genes associated with a disease
Resource: https://amp.pharm.mssm.edu/geneshot/

Genes (200):
ABTB1, ADA2, ADAM8, ADGRE5, AKNA, ALOX5, ANXA11, AOAH, AP5B1, APOBR, APOL3, ARAP1, ARHGAP27, ARHGAP30, ARHGAP4, ARHGAP45, ARHGAP9, ARHGEF1, ARRB2, ARSA, BCL3, CCDC88B, CD14, CD37, CD4,
CD53, CD68, CD74, CD86, CFP, CORO1A, CORO7, CRTC2, CSK, CTDSP1, CTSH, CTSS, CTSZ, CYBA, CYBC1, CYTH1, CYTH4, DENND1C, DOK3, DPEP2, EFHD2, EHBP1L1, EHD1, ELF4, ELL,
EMILIN2, EML3, FCER1G, FCGRT, FERMT3, FGD2, FGR, FMNL1, GAK, GBP2, GMIP, GNAI2, GPSM3, GRK2, GRN, GSTK1, HCK, HCLS1, HLA-A, HLA-B, HLA-DMA, HLA-DMB, HLA-DPA1, HLA-DPB1, HLA-DQB1,
HLA-DRA, HLA-DRB1, HLA-E, ICAM3, IFI30, IL10RA, IL4R, IRF1, IRF5, IRF7, IRF9, ITGAX, KCNQ1, KLF13, LAPTM5, LGALS9, LILRA6, LILRB1, LILRB2, LILRB3, LILRB4, LITAF, LRCH4, LRP10, LRRC25,
LSP1, LYN, MAN2B1, MAP3K11, MAPKAPK2, MGAT1, MOB3A, MPEG1, MVP, MX2, MYD88, MYO1F, MYO1G, MYO9B, NADK, NAGK, NCF1, NCF1B, NCF1C, NCF2, NCKAP1L, NFAM1, NFKB2, NINJ1, NLRC5,
NOD2, NUCB1, OAS1, OGFR, OSCAR, PARP10, PARP12, PARVG, PIK3CD, PIK3R5, PILRA, PLCB2, PLEKHO1, PLEKHO2, POLD4, PPM1M, PPP1R18, PRKCD, PSD4, PTAFR, PTK2B, PTPN6, RAC2, RASAL3, RASSF5,
RELB, RHOG, RIN3, RNF19B, RPS6KA1, SAMHD1, SASH3, SBNO2, SECTM1, SELPLG, SH3BP1, SHFL, SHKBP1, SIGLEC9, SIPA1, SIRPA, SLC15A3, SLC43A2, SLC7A7, SMAP2, SPI1, SQOR, STAT6, STX11, STXBP2,
SUN2, TAP1, TBXAS1, TCIRG1, TFEB, TGFB1, THEMIS2, TICAM1, TLR2, TMC6, TMEM127, TNFRSF14, TNFRSF1B, TNFSF13, TNIP1, TOM1, TYK2, TYMP, TYROBP, UBA7, UNC93B1, VASP, VSIR, WAS, WIPF1

Set: Idiopathic hypersomnia
